Organism: Homo sapiens
Source: Alliance of Genome Resources disease annotations
Evidence codes: IAGP association of genotype and phenotype; IEA electronic annotation

Associated genes (1):
- MAP1B (microtubule associated protein 1B): implicated via orthology, IEA based on Map1b (Mmu) | implicated, IAGP

Disease: autosomal dominant nonsyndromic deafness 83
An autosomal dominant nonsyndromic deafness that has material basis in heterozygous mutation in the MAP1B gene on chromosome 5q13.
Identifier: DOID:0070609
Synonyms: DEAFNESS, AUTOSOMAL DOMINANT 83; DFNA83; HEARING LOSS, AUTOSOMAL DOMINANT 83
Parent terms: is a autosomal dominant nonsyndromic deafness
